Gene set: LN229
Species: Homo sapiens
Database: Harmonizome dataset CCLE Cell Line Gene Expression Profiles
Description: Human brain, right frontal parieto-occipital cortex, glioblastoma cell line; established from a 60 years old white female. (BRENDA Tissue and Enzyme Source Ontology, BTO_0002004)
Set type: cell line
Association: gene-cell line associations by differential expression of gene across cell lines
Measurement: gene expression by microarray

High expression (106):
PCDHB7, MCM8, TRIOBP, SNRPB2, KIAA1755, CYB5R2, DEFB124, SHROOM2, PCDHB15, RAMP1, NES, FN3KRP, PCDHB18P, PCDHB13, SERTAD4-AS1, LYPD1, REM1, PRR23E, FBXO22, FLOT1, OCLM, SNX24, GAL3ST4, LINC02961, MAG,
LALBA, DEPDC7, LINC00092, MOSMO, FAM20C, ZNF295-AS1, EXTL1, PDE1C, PDLIM4, PTN, LOC100506834, SUSD5, VPS16, LOC338963, OR2B2, H1-9P, EIF2AK4, FLRT3, PDGFA, PCDHB16, PCDHB2, MTCL2, PMEPA1, DNAJC5G, RARB,
SYNM, KCNAB3, ASIP, TMEM171, C1QTNF2, LOC727944, CHRM3, ANAPC11, DTYMK, PCDHB12, CCDC181, RBM46, NDUFAF8, OR1C1, MMP16, CRYGA, TGFA, HMCN1, APCDD1L, ADGRF2P, STARD6, PRSS33, ZAR1, SOX5, LOC100130452,
LOC284395, BIRC5, FRMD5, KLF9, STK32B, CAPS, SERPINA3, H3-3B, IGF2BP2-AS1, PURA, SIPA1L2, CHST1, TFAP2C, ZBED6, SLITRK6, LOC100507564, CDH19, ZNF436-AS1, HPS5, RRM2, OXLD1, ARMC3, ST8SIA5, TK1, CDH13,
PCDHB8, OBP2A, TF, ANGPTL1, SMAD5, SHISAL1

Low expression (123):
COX7A1, NKAPD1, SLC35F4, F13B, AKAP19, CAPN3, ARMC5, MMACHC, PGAP6, CUL5, KAT6B, MRPL2, RIOX1, AASDHPPT, ENDOU, MYLK4, ALG9, TIMM8B, SDHD, CWF19L2, DDX10, SUPT5H, MEGF11, NEUROD6, NPRL3,
FDX1, SPO11, GREP1, APOA4, NCCRP1, ZNF366, DLAT, TMEM216, RNF10, MRPL28, PPP2R1B, PNP, LOC100130264, USP28, FOXP1, MEG3, CACNA1B, CXCR2, NSUN5, ADAMTSL5, SOD2, MGST2, PGAM2, CYP4F22, PCDHA10,
NME8, LOC285627, PPIL4, FOXP4, PPIL6, GPBAR1, USP45, CDC42EP2, KCNJ14, TMEM63C, TRIT1, VEZT, TBKBP1, RBM7, AXIN1, DCUN1D5, ACAT1, LOC283335, MRE11, RAB11FIP1, SRSF5, LOC100128239, EAPP, C1orf162, OMG,
HNF1A, HSBP1L1, OR7A17, FAF1, FBXO46, MLH3, SERINC1, PLEKHG4B, FBRSL1, ATM, BKGD, PANX1, FRY-AS1, ZDHHC2, SCNN1B, PWRN2, IL5, STX7, IGHV1-46, TIMM44, CREBZF, DCPH1, FAAH, B3GNT2, PEX5,
LOC643201, ZNF239, SCNN1G, PUSL1, CRYGC, ANKLE2, MXRA8, CRADD, CASC15, MED17, SIPA1L3, TCP10L, SIK2, LOC100128554, CHMP1B, CWC15, PSEN1, RBM3, LOC730101, LMBRD2, TMEM242, PGAP3, ZNF646
